# protein phosphatase regulator activity

Organism: Candida tropicalis MYA-3404
Source: Gene Ontology annotations
Aspect: molecular function
Evidence codes: IEA electronic annotation

Binds to and modulates the activity of a protein phosphatase.

Genes annotated directly: enables, IEA (6):
CCH1, CTRG_00551, CTRG_05220, MID1, SDS22, SHP1

Further genes annotated to more specific terms (3):
RCN1, TIP41, CTRG_00305

Identifier: GO:0019888
Parent terms: is a phosphatase regulator activity
Child terms with annotated genes: protein phosphatase inhibitor activity (1); calcium-dependent protein serine/threonine phosphatase regulator activity (1); protein phosphatase activator activity (1)
